microRNA set: GO0001730 2 5 oligoadenylate synthetase activity
Species: Homo sapiens
Database: miEAA, miRWalk GO mature

microRNAs (6):
hsa-miR-1-3p, hsa-miR-124-3p, hsa-miR-132-3p, hsa-miR-146a-5p, hsa-miR-335-5p, hsa-miR-7-5p
